# metapodial pad

Organism: Mus musculus
Source: Alliance of Genome Resources curated wild-type expression
Aspect: anatomical structure

Genes expressed here (12):
- Atoh1 (atonal bHLH transcription factor 1): (TS28, knock-in reporter) PMID:19782676
- Cdh1 (cadherin 1): (TS28, immunohistochemistry) PMID:25340345
- Cldn1 (claudin 1): (TS28, immunohistochemistry) PMID:25340345; (TS27, RT-PCR) PMID:25340345
- Col28a1 (collagen, type XXVIII, alpha 1): (TS28, immunohistochemistry) PMID:20830809
- Krt14 (keratin 14): (TS25, immunohistochemistry) PMID:27693698; (TS28, immunohistochemistry) PMID:25340345; 1 more
- Krt18 (keratin 18): (TS28, immunohistochemistry) PMID:27693698; (TS25, immunohistochemistry) PMID:27693698
- Krt5 (keratin 5): (TS28, immunohistochemistry) PMID:27693698; (TS25, immunohistochemistry) PMID:27693698
- Krt76 (keratin 76): (TS28, knock-in reporter) PMID:25340345; (TS28, immunohistochemistry) PMID:25340345
- Krt8 (keratin 8): (TS28, immunohistochemistry) PMID:27693698; (TS25, immunohistochemistry) PMID:27693698
- Nefh (neurofilament, heavy polypeptide): (TS28, immunohistochemistry) PMID:20830809
- Ocln (occludin): (TS28, immunohistochemistry) PMID:25340345
- Pax6 (paired box 6): (TS26, western) PMID:22811268

Further genes annotated to more specific terms (23):
- Dkk4 (dickkopf WNT signaling pathway inhibitor 4)
- Eda (ectodysplasin-A)
- Edar (ectodysplasin-A receptor)
- Flg (filaggrin)
- Foxa1 (forkhead box A1)
- Foxa2 (forkhead box A2)
- Foxa3 (forkhead box A3)
- Foxc1 (forkhead box C1)
- Foxi1 (forkhead box I1)
- Gli1 (GLI-Kruppel family member GLI1)
- Krt75 (keratin 75)
- Krt77 (keratin 77)
- Krt79 (keratin 79)
- Lef1 (lymphoid enhancer binding factor 1)
- Notch1 (notch 1)
- Prrx1 (paired related homeobox 1)
- Prrx2 (paired related homeobox 2)
- Ptch1 (patched 1)
- Shh (sonic hedgehog signaling molecule)
- Tcf7l1 (transcription factor 7 like 1 (T cell specific, HMG box))
- Tjp1 (tight junction protein 1)
- Uchl1 (ubiquitin carboxy-terminal hydrolase L1)
- Wnt10b (WNT family member 10B)

Identifier: EMAPA:36952
Parent terms: part of autopod
Child terms with annotated genes: palmar pad (18); plantar pad (15); metapodial pad epidermis (6)
